Organism: Mus musculus
Source: Alliance of Genome Resources curated wild-type expression
Aspect: anatomical structure

Genes expressed here (2):
- Ar (androgen receptor): (TS27, immunohistochemistry) PMID:26598695
- Pgr (progesterone receptor): (TS26, immunohistochemistry) PMID:17574608; (TS27, immunohistochemistry) PMID:17574608

Structure: mesenchyme of glans penis
Identifier: EMAPA:30642
Parent terms: is a male reproductive system mesenchyme; part of glans penis
